# mitochondrial DNA replication

Organism: Caenorhabditis elegans
Source: Gene Ontology annotations
Aspect: biological process
Evidence codes: IBA biological aspect of ancestor; IMP mutant phenotype

The process in which new strands of DNA are synthesized in the mitochondrion.

Genes annotated directly (1):
- polg-1 (DNA-directed DNA polymerase): involved in, IMP PMID:19181702; IBA

Genes annotated directly: involved in, IBA (9):
C27H6.9, K12D12.5, rnh-1.0, rnh-1.1, rnh-1.2, rnh-1.3, T09F3.4, T09F3.5, twnk-1

Identifier: GO:0006264
Synonyms: mtDNA replication; replication of mitochondrial DNA
Parent terms: is a DNA-templated DNA replication; is a mitochondrial DNA metabolic process
